Organism: Mus musculus
Source: MSigDB 2026.2.Mm, Mammalian Phenotype Ontology

Members (9):
- Alpl (alkaline phosphatase, liver/bone/kidney)
- Col1a1 (collagen, type I, alpha 1)
- Csf1 (colony stimulating factor 1 (macrophage))
- Dmp1 (dentin matrix protein 1)
- Dspp (dentin sialophosphoprotein)
- Ostm1 (osteopetrosis associated transmembrane protein 1)
- Postn (periostin, osteoblast specific factor)
- Ssu2 (ssu-2 homolog)
- Wnt10a (WNT family member 10A)

Gene list: MP_ABNORMAL_DENTIN_MINERALIZATION
anomaly in the process by which calcium salts are deposited into dentin
Exact source: MP:0030451
